# morphogenesis

Organism: Homo sapiens
Source: Harmonizome dataset Phosphosite Textmining Biological Term Annotations
Set type: biological term
Association: protein-biological term associations by occurrence of biological term in abstracts of publications describing phosphosite on protein
Measurement: association by text-mining

Genes (87):
AKT1, ANTXR1, ANTXR2, ANXA2, APC, ATF4, BCKDHA, BRCA1, CD44, CDH5, CDK1, CEACAM1, CFL1, CRK, CTNND2, CYTH1, DAB2, DCX, DDR1, DLG4, EPHA3, ESR1, ETS1, EZR, F11R,
FGF10, FLT1, FMR1, FYN, GAB1, GAB2, GAP43, GRIA1, GSK3B, H3C1, HAND1, JUN, KALRN, KDR, KIF2C, MAF, MAP2K1, MAPK1, MAPK14, MAPK3, MECP2, MEF2A, MET, MSN, MVB12A,
NCKIPSD, NEK3, NEUROD1, NOS3, NR3C1, NUMB, NYAP2, PACSIN1, PAK1, PALLD, PECAM1, PITX2, PKD1, PLCG1, POLR2A, PPP1R1B, PPP1R9B, PRKCZ, PTK2, PTK2B, PXN, RAPH1, RDX, RET, RHOU,
ROCK1, RPS6KA1, RUNX2, SDC2, SRC, STAT3, STAT5A, STIM1, STMN3, TIAM2, TP53, VANGL2
